PMC3960150-pone.0091940.s009.xlsx-Table S3-Table S3 NGF TrkA NTRK1 Signature NTRK1
Homo sapiens, Enrichr library Rummagene kinases

Study: PMC3960150
Set type: gene sets mined from supplementary tables of open-access papers
Resource: https://rummagene.com/

Genes (153):
E2F5 FNDC3A SRP54 CREM PAICS GLRX EGR3 CYP2A6 CDH11 PHLDA2 B4GALT4 DYRK3 PNP ITGA2 PLAUR TJP2 JRKL PEG10 BET1 CHD1 PTS NUAK1 SSBP2 PRSS3P2 VGF
TMEM41B GEM ANXA2 BASP1 NOP2 SPINK4 PRSS23 EMG1 CIB1 SLC6A15 PCDH7 PRKAR2B SVIL ALCAM RIT1 IL33 LIMS1 XYLT1 PLK2 SLIT3 PLP2 DDX39A ANK3 TSPAN8 SH2B3
PAQR3 RALA MNDA PDE4B TNNI3 TM4SF1 ACYP1 CYP2A7 SEMA3A RAPGEF5 KCNK1 CD2AP RIT2 ATP13A3 EPS8 BTBD3 ID4 DUSP4 FILIP1L CYP2A13 VIP CACNA2D1 PLCE1 PRDX4 CRYZ
FEM1B GSS IL11 DEPDC5 ASL BMX PSMB3 MICU2 DHX34 OSBPL3 CYP51A1 LRRFIP1 PSMD1 HTRA1 RPS6KA2 ACOT13 RGS7 IGFBP4 UAP1 GFPT1 PLAGL1 ASS1 ANXA7 TMSB4X TRIM44
SERPINI1 CNIH3 PRSS3 MAB21L1 SFRP1 NELL2 B4GALT6 PLPPR4 PCMT1 MAP2 EED SLIT2 IFI30 MICB EDEM1 ASCL1 DUSP5 ANXA2P2 NRG1 GAP43 PKIA PPP2R1B DUSP1 ETHE1 FBN1
RORB MICA ANP32E MSMO1 RTCA IBTK BAZ1A CSRP2 GNG11 MFAP4 LOXL1 PRSS1 RGS2 GDF15 PPFIBP1 TIMP1 RND3 DCLK1 ENC1 KRT19 SERPINE2 HGF IL13RA2 CLIC1 DCBLD2
YIF1A PRSS2 PYHIN1
